Organism: Saccharomyces cerevisiae S288C
Source: Saccharomyces Genome Database phenotype annotations

Genes whose perturbation gives this phenotype (209):
- ACK1: overexpression, classical genetics, see Table S7 for more details PMID:16455487
- AIM44: unspecified, classical genetics, some cells are round, some misshapen, some are elongated and some hyperfilamentous, in a strain lack PMID:38560781
- ALK2: overexpression, classical genetics, see Table S7 for more details PMID:16455487
- ALY1: unspecified, classical genetics, cells are hyperfilamentous and misshapen, in a strain lacking mating-specific genes (ste4 null backg PMID:38560781
- AMN1: overexpression, classical genetics, see Table S7 for more details PMID:16455487
- AXL2: null, classical genetics, droopy buds, elongated necks and prominent bulges which may be bud scars PMID:8846915
- BBP1: repressible, classical genetics, reduction in the percentage of small budded cells with many interconnected cells; higher percentage  PMID:8913743
- BEM3: null, classical genetics, severe morphological defects including peanut shaped cells, fingered cells and misshapen cells in 8% PMID:12455995
- BET1: overexpression, classical genetics, see Table S7 for more details; multiple buds PMID:16455487
- BIR1: null, heterozygous diploid, grossly altered morphology; misshapen or abnormally long buds connected to unusually large mother ce PMID:10702224
- BLM10: unspecified, classical genetics, cells are hyperfilamentous, misshapen, and elongated, in a strain lacking mating-specific genes (ste PMID:38560781
- BOI1: overexpression, classical genetics, see Table S7 for more details PMID:16455487; overexpression, classical genetics, accumulation of large unbudded cells PMID:31964708
- BSP1 (Bsp1p): overexpression, classical genetics, see Table S7 for more details PMID:16455487
- BUD3: overexpression, classical genetics, see Table S7 for more details PMID:16455487; overexpression, classical genetics, display large, elongated buds, and a division defect PMID:11134078
- BUD8: overexpression, classical genetics, see Table S7 for more details PMID:16455487
- CAK1: conditional, classical genetics, permissive temperature (26°C), display highly elongated cells that remain attached to each other forming clumps at both permissive  PMID:9135146; overexpression, classical genetics, elevated temperature (34°C), arrest as large unbudded cells at elevated temperature when cak1-17 is present at high copy number,  PMID:9135146; conditional, classical genetics, elevated temperature (37°C), 92% of budded cells were elongated, had elongated buds or both after 7 hours PMID:8752210; 1 more
- CCT2: conditional, classical genetics, elevated temperature (37°C), arrest as large, budded cells PMID:7908441
- CCT4: reduction of function, classical genetics, nonpermissive temperature (36°C), cells are abnormally large, and about are normal in size but have a pear-shaped rather than ellipsoi PMID:7916461
- CCZ1: overexpression, classical genetics, see Table S7 for more details PMID:16455487
- CDC1: conditional, classical genetics, elevated temperature (36°C), some cells arrest as small budded cells PMID:17248617
- CDC10: conditional, classical genetics, elevated temperature (36°C), multibudded, multinucleate cells PMID:17248617
- CDC11: overexpression, classical genetics, see Table S7 for more details PMID:16455487; conditional, classical genetics, elevated temperature (36°C), multibudded, multinucleate cells PMID:17248617
- CDC12: conditional, classical genetics, elevated temperature (36°C), multibudded, multinucleate cells PMID:17248617
- CDC13: conditional, classical genetics, elevated temperature (36°C), large budded cells with nuclei situated at the mother-bud neck PMID:17248617
- CDC14: conditional, classical genetics, elevated temperature (36°C), arrest as large budded cells PMID:2407608; conditional, classical genetics, elevated temperature (36°C), elongated mother and/or bud PMID:17248617
- CDC15: conditional, classical genetics, elevated temperature (36°C), elongated mother and/or bud PMID:17248617
- CDC16: conditional, classical genetics, elevated temperature (36°C), large budded cells with nuclei situated at the mother-bud neck PMID:17248617
- CDC20: conditional, classical genetics, elevated temperature (37°C), increase in number of large-budded cells PMID:9560388; conditional, classical genetics, elevated temperature (36°C), large budded cells with nuclei situated at the mother-bud neck PMID:17248617
- CDC21: conditional, classical genetics, elevated temperature (36°C), large budded cells with nuclei situated at the mother-bud neck PMID:17248617
- CDC23: conditional, classical genetics, elevated temperature (36°C), large budded cells with nuclei situated at the mother-bud neck PMID:17248617
- CDC24: conditional, classical genetics, elevated temperature (36°C), arrest as large unbudded cells PMID:2407608
- CDC26: conditional, classical genetics, elevated temperature (36°C), large budded cells with nuclei situated at the mother-bud neck PMID:17248617
- CDC27 (anaphase promoting complex subunit CDC27): conditional, classical genetics, elevated temperature (36°C), elongated mother and/or bud PMID:17248617
- CDC28: conditional, classical genetics, elevated temperature (37°C), arrest as budded, mononucleate cells PMID:7045699; conditional, classical genetics, large unbudded cells accumulate upon arrest at START PMID:7045699; conditional, classical genetics, elevated temperature (36°C), abnormally large elongated morphology PMID:1849457; 1 more
- CDC3: conditional, classical genetics, elevated temperature (36°C), multibudded, multinucleate cells PMID:17248617
- CDC31 (centrin): conditional, classical genetics, elevated temperature (36°C), elongated mother and/or bud PMID:17248617
- CDC34: conditional, classical genetics, elevated temperature (37°C), G1 arrested cells are elongated and multi-budded PMID:17028344
- CDC42: null, classical genetics, galactose-containing media, multiple growth site protrusions adjacent to previous sites of polarization in filamentous growth in PMID:32079658
- CDC5: overexpression, classical genetics, see Table S7 for more details; multiple buds PMID:16455487; conditional, classical genetics, elevated temperature (36°C), elongated mother and/or bud PMID:17248617
- CDC53: conditional, classical genetics, elevated temperature (36°C), arrests with a single nucleus and multiple elongated buds PMID:8943317; overexpression, classical genetics, see Table S7 for more details PMID:16455487; conditional, classical genetics, elevated temperature (37°C), G1 arrested cells are elongated and multi-budded PMID:17028344
- CDC6: conditional, classical genetics, elevated temperature (36°C), large budded cells with nuclei situated at the mother-bud neck PMID:17248617
- CDC60: conditional, classical genetics, elevated temperature (36°C), arrest as unbudded cells PMID:2407608
- CDC65: conditional, classical genetics, elevated temperature (36°C), arrest as unbudded cells PMID:2407608
- CDC7: conditional, classical genetics, elevated temperature (36°C), large budded cells with nuclei situated at the mother-bud neck PMID:17248617
- CDC8: conditional, classical genetics, elevated temperature (36°C), large budded cells with nuclei situated at the mother-bud neck PMID:17248617
- CDC9: conditional, classical genetics, elevated temperature (36°C), large budded cells with nuclei situated at the mother-bud neck PMID:17248617
- CHS2: overexpression, classical genetics, extensive chains or clumps formed by cells incubated for two days PMID:19713768
- CKS1: conditional, classical genetics, elevated temperature (37°C) | alpha-factor block release, cells terminally arrest in G2 as extremely large unbudded cells with at least one extended process a PMID:8491379
- CLB3: overexpression, classical genetics, see Table S7 for more details PMID:16455487
- CLB4: overexpression, classical genetics, see Table S7 for more details; multiple buds PMID:16455487
- CNM67: null, classical genetics PMID:10649453
- COS111: overexpression, classical genetics, see Table S7 for more details PMID:16455487
- COX20: overexpression, classical genetics, see Table S7 for more details PMID:16455487
- CTF4: null, classical genetics, multiple anomalies indicating inability to produce genomic copies suitable for segregation, causing  PMID:1448101
- CWC23: null, classical genetics, high frequency of cells with two buds PMID:10029993
- DCP2: null, classical genetics, irregular and heterogeneous cell morphology, with many elongated cells in clumps, often accumulating PMID:32998951
- DIG1: null, classical genetics, increased cell elongation and hyperpolarization relative to the control in strains lacking mating-sp PMID:38560781; unspecified, classical genetics, hyperpolarized cells relative to wt in this fMAPK hyperactive mutant PMID:38560781
- DLD2: overexpression, classical genetics, multi-budded cells PMID:15158445
- DMA1: overexpression, classical genetics, see Table S7 for more details; multiple buds PMID:16455487
- DNL4: null, classical genetics, increased fraction of small budded cells; suggests that mutant cells re-initiate S-phase more freque PMID:9670033
- DOP1: overexpression, classical genetics, pear-shaped cells and elongated buds PMID:10931277
- DPB2: conditional, classical genetics, elevated temperature (38°C), dumbbell shaped cells with nuclei near or in the bud neck PMID:2052544; conditional, classical genetics, elevated temperature (37°C), arrest with dumbbell-shaped morphology and the nucleus between mother and daughter cells PMID:18245343
- ECM22: overexpression, classical genetics, see Table S7 for more details PMID:16455487
- EMA19: null, classical genetics, respiratory growth media, accumulation of intracellular structures in conditions which induce mitochondrial biogenesis PMID:33596095
- FAR1: overexpression, classical genetics, see Table S7 for more details PMID:16455487
- FRS1: overexpression, classical genetics, see Table S7 for more details PMID:16455487
- FUS3: reduction of function, classical genetics PMID:2407613
- GAB1 (GPI-anchor transamidase subunit GAB1): conditional, classical genetics, elevated temperature (37°C), arrest as large, round cells PMID:15075373
- GAS1: null, classical genetics, defects in the separation of mother and daughter cells, and the formation of cell aggregates PMID:39907841
- GDS1: overexpression, classical genetics, see Table S7 for more details PMID:16455487
- GIC1 (Gic1p): overexpression, classical genetics, see Table S7 for more details PMID:16455487
- GIC2: overexpression, classical genetics, see Table S7 for more details PMID:16455487
- GIP4: overexpression, classical genetics, see Table S7 for more details PMID:16455487
- GIS1: overexpression, classical genetics, see Table S7 for more details PMID:16455487
- GLC7: conditional, classical genetics, elevated temperature (37°C), rapid increase in the percentage of large-budded (dumbbell-shaped) cells, peaking by 4 h at 40-50% a PMID:7791785
- GPI1: null, classical genetics, semi-permissive temperature (30°C), large, round, and multiply budded cells, some of which are unseparated PMID:8910381
- GPI2: conditional, classical genetics, semi-permissive temperature (30°C), large, round, and multiply budded cells, some of which are unseparated PMID:8910381
- HHT2: overexpression, classical genetics, see Table S7 for more details PMID:16455487
- HMLALPHA2: overexpression, classical genetics, see Table S7 for more details PMID:16455487
- HMS1 (Hms1p): overexpression, classical genetics, see Table S7 for more details PMID:16455487
- HRR25: repressible, classical genetics, elongated buds and multibudded cells; 5% PMID:14597664; reduction of function, classical genetics, morphological defects including clusters of elongated cells and atypical budding PMID:40930532
- HRT3: overexpression, classical genetics, see Table S7 for more details PMID:16455487
- HSE1: overexpression, classical genetics, see Table S7 for more details PMID:16455487
- HSL1 (protein kinase HSL1): overexpression, classical genetics, see Table S7 for more details PMID:16455487
- HSP82: conditional, classical genetics, elevated temperature (37.5°C), dumbbell-shaped PMID:8121410
- HTA1: overexpression, classical genetics, see Table S7 for more details; multiple buds PMID:16455487
- HTB1 (histone H2B): overexpression, classical genetics, see Table S7 for more details; multiple buds PMID:16455487
- HTZ1: overexpression, classical genetics, see Table S7 for more details; multiple buds PMID:16455487
- ICY1: overexpression, classical genetics, see Table S7 for more details PMID:16455487
- IES6: null, classical genetics, aberrant morphology PMID:23207916
- INO2: overexpression, classical genetics, see Table S7 for more details PMID:16455487
- IQG1: overexpression, classical genetics, see Table S7 for more details; multiple buds PMID:16455487
- IRA2: unspecified, classical genetics, cells are round and large, with some appearing to be shmooing, in a strain lacking mating-specific g PMID:38560781
- JJJ2: overexpression, classical genetics, see Table S7 for more details PMID:16455487
- KAP123: null, classical genetics, misshapen and hyperpolarized cells, with accumulation of cells with higher cell length/cell width ra PMID:19930464
- KAR1: overexpression, classical genetics, see Table S7 for more details PMID:16455487
- KAR2: unspecified, classical genetics, cells are elongated and filamentous, in a strain lacking mating-specific genes (ste4 null background PMID:38560781
- KCC4: null, classical genetics, stationary phase, ~25% of cells are multi-budded PMID:12773812
- KEL1: overexpression, classical genetics, see Table S7 for more details PMID:16455487
- KIN2: overexpression, classical genetics, elongated cell morphology in 7% and multibudding in 8% of cells; exacerbated in a gin4 null PMID:27096577; overexpression, classical genetics, dramatic bud elongation; exacerbated in a gin4 null PMID:27096577; overexpression, classical genetics, 19% of cells are multibudded PMID:27096577
- KIN3: overexpression, classical genetics, see Table S7 for more details; multiple buds PMID:16455487
- KRE5: null, classical genetics, cells are clumped, often larger than wild type, contain more than one bud, and appear to show incomp PMID:2188106
- KSP1: reduction of function, homozygous diploid, SLAD, Cells undergoing pseudohyphal growth are normally elongate; percentage of cells with an elongated mo PMID:31455721
- KSS1: reduction of function, classical genetics, hyperfilamentous in contrast to the control, in a strain lacking mating-specific genes (ste4 null ba PMID:38560781; reduction of function, classical genetics, some cells are round, some elongated and hyperfilamentous and some misshapen in contrast to the cont PMID:38560781; reduction of function, classical genetics, cells are round and large; almost appear to be shmooing in contrast to the control, in a strain lack PMID:38560781; 2 more
- LAS1: overexpression, classical genetics, extra cell surface projections PMID:8582632
- LIF1: null, classical genetics, increased fraction of small budded cells; suggests that mutant cells re-initiate S-phase more freque PMID:9670033
- LRE1: overexpression, classical genetics, see Table S7 for more details; multiple buds PMID:16455487
- MATALPHA2: overexpression, classical genetics, see Table S7 for more details PMID:16455487
- MBP1: overexpression, classical genetics, see Table S7 for more details PMID:16455487
- MCD1: overexpression, classical genetics, see Table S7 for more details PMID:16455487
- MCM1: overexpression, classical genetics, arrested cells are unbudded with significant numbers of elongated and pear-shaped cells PMID:7762298
- MET4 (Met4p): overexpression, classical genetics, see Table S7 for more details PMID:16455487
- MIG1: overexpression, classical genetics, see Table S7 for more details PMID:16455487
- MLP2: null, classical genetics, multibudded cells PMID:16027220
- MMS21: conditional, classical genetics, elevated temperature (37°C), arrest as large, multibudded cells PMID:17923688; conditional, classical genetics, permissive temperature (30°C), large, multibudded cells PMID:17923688
- MNN4: unspecified, classical genetics, cells are hyperfilamentous and misshapen, in a strain lacking mating-specific genes (ste4 null backg PMID:38560781
- MSA1: overexpression, classical genetics, see Table S7 for more details PMID:16455487
- MSB2: activation, classical genetics, galactose-containing media, multiple growth site formation in 16% of cells in filamentous growth inducing conditions; multibudde PMID:32079658
- MUB1: null, classical genetics, increased percentage of multibudded cells PMID:9427754
- MYO2: conditional, classical genetics, elevated temperature (36°C), arrest as unbudded cells PMID:2407608
- NAT3: null, classical genetics, basal medium, increase in number of cells with multiple buds PMID:15229224
- NSE1: conditional, classical genetics, elevated temperature (37°C), arrest as large doublets with many large, multibudded cells indicative of G2/M phase defect PMID:17923688; conditional, classical genetics, permissive temperature (30°C), increased percentage of large, multibudded cells PMID:17923688; conditional, classical genetics, elevated temperature (37°C), arrest as large, multibudded cells indicative of G2/M phase defect PMID:17923688; 1 more
- OLE1: conditional, classical genetics, elevated temperature (37°C), cells are multibudded, and buds lack mitochondria PMID:2202739
- PDE2: overexpression, classical genetics, see Table S7 for more details PMID:16455487
- PEP5 (tethering complex subunit PEP5): null, classical genetics, abnormal plasma membrane invaginations and accumulation of cytoplasmic vesicles PMID:3524852
- PEX2: overexpression, classical genetics, see Table S7 for more details PMID:16455487
- PFY1: null, classical genetics, cells are irregularly shaped and have numerous glycoprotein-containing intracellular structures PMID:9720869
- PGI1: conditional, classical genetics, elevated temperature (36°C), large budded cells with nuclei situated at the mother-bud neck PMID:17248617
- PHO4: overexpression, classical genetics, see Table S7 for more details PMID:16455487
- PHO81 (Pho81p): overexpression, classical genetics, see Table S7 for more details PMID:16455487
- PHO85: null, classical genetics PMID:9584169
- PIL1: overexpression, homozygous diploid, eisosome size increases relative to gene dosage PMID:19037108
- PLC1: null, classical genetics, elevated temperature (37°C), arrest as large, viable, multibudded cells, with possible defect in cytokinesis PMID:8395015
- PMI40: unspecified, classical genetics, hyperpolarized cells relative to wt in this fMAPK hyperactive mutant PMID:38560781
- PML1: overexpression, classical genetics, see Table S7 for more details PMID:16455487
- POL1: conditional, classical genetics, elevated temperature (37°C), rapidly arrest as dumbbell-shaped cells immediately after a temperature shift PMID:2199334; conditional, classical genetics, elevated temperature (37°C), arrest as dumbbell-shaped cells after one division cycle and one round of DNA replication PMID:2199334; conditional, classical genetics, elevated temperature (36°C), large budded cells with nuclei situated at the mother-bud neck PMID:17248617
- POL3: conditional, classical genetics, elevated temperature (36°C), large budded cells with nuclei situated at the mother-bud neck PMID:17248617
- POL32: overexpression, classical genetics, see Table S7 for more details PMID:16455487
- PPH21: overexpression, classical genetics, see Table S7 for more details PMID:16455487
- PPH22: overexpression, classical genetics, see Table S7 for more details PMID:16455487
- PRM1: overexpression, classical genetics, see Table S7 for more details PMID:16455487
- PRS3 (ribose phosphate diphosphokinase subunit PRS3): null, classical genetics, highly vacuolated, large spherical cells PMID:11101685
- PUN1: null, classical genetics, loss of elongated cell morphology PMID:20228058
- RAD51: null, classical genetics, increased percentage of cells with a large bud morphology PMID:37393982
- RAD52: null, classical genetics, 2-fold increase in large-budded (average 1.5 μm larger than wt) cells relative to wt PMID:37393982; null, homozygous diploid, 2-fold increase in large-budded cells in the homozygous diploid null mutant relative to wt PMID:37393982
- RAD54: null, classical genetics, increased percentage of cells with a large bud morphology PMID:37393982
- RAD55: null, classical genetics, increased percentage of cells with a large bud morphology PMID:37393982
- RAD57: null, classical genetics, increased percentage of cells with a large bud morphology PMID:37393982
- RAD59: null, classical genetics, increased percentage of cells with a large bud morphology PMID:37393982
- RCK2: unspecified, classical genetics, cells are hyperfilamentous, misshapen, and elongated, in a strain lacking mating-specific genes (ste PMID:38560781
- REG1: unspecified, classical genetics, cells are elongated, hyperfilamentous, contain multiple buds and have cytokinesis problems, in a str PMID:38560781
- RFA1: null, classical genetics, arrested as budded and multibudded cells PMID:1885001
- RFA2: null, classical genetics, arrested as budded and multibudded cells PMID:1885001
- RFA3: null, classical genetics, arrested as budded and multibudded cells PMID:1885001
- RGA1: null, classical genetics, elongated cells PMID:12016210; null, classical genetics, elongated cell morphology in 40% of mutant cells vs 9% in controls PMID:12455995; null, classical genetics, hyperpolarized cells relative to wt in this fMAPK hyperactive mutant PMID:38560781; 1 more
- RGA2: overexpression, classical genetics PMID:17853895
- RGR1: overexpression, classical genetics, see Table S7 for more details PMID:16455487
- RHO1 (Rho family GTPase RHO1): conditional, homozygous diploid, elevated temperature (37°C), accumulation of tiny-budded cells (~70%) or small-budded cells (~30%) that contain a single nucleus PMID:8195291; conditional, homozygous diploid, permissive temperature (24°C), 48% of cells accumulate as tiny or small budded cells compared to 38% of wt cells PMID:8195291; conditional, classical genetics, elevated temperature (37°C), enlarged and more spherical cells; similar results with rho1-5, another rho1A group mutant PMID:42233670; 1 more
- RIM4 (Rim4p): overexpression, classical genetics, see Table S7 for more details PMID:16455487
- RMI1: null, classical genetics, large-budded cells PMID:17571075
- RPS7A: overexpression, classical genetics, see Table S7 for more details PMID:16455487
- RPT6: reduction of function, classical genetics, abnormal morphology during log phase affecting 10% of total population PMID:28662109
- RRM3: overexpression, classical genetics, see Table S7 for more details PMID:16455487
- RRP6: null, classical genetics, elevated temperature (37°C), enlarged, unevenly shaped cells prior to cell lysis, consistent with a cell integrity defect PMID:33439673
- RSA1: overexpression, classical genetics, see Table S7 for more details PMID:16455487
- RSR1: null, homozygous diploid, sporulation medai, form multiple buds upon starvation in sporulation media PMID:33238051
- SAS10: overexpression, classical genetics, see Table S7 for more details PMID:16455487
- SCD5: conditional, classical genetics, elevated temperature (37°C), accumulation of 80-100 nm cytoplasmic vesicles PMID:8688556
- SCP160: null, classical genetics, large cells with enlarged nuclei, with some anucleate daughter cells PMID:8533468
- SEC6: conditional, classical genetics, restrictive temperature (37°C), cells accumulated large amounts of vesicles in their cytoplasm PMID:16185821
- SFB3: null, classical genetics, at pH 3.8, 10% of cells form multibudded cells PMID:10330397
- SHO1: overexpression, classical genetics, galactose-containing media, multiple growth site formation in 7% of cells in filamentous growth inducing conditions; multibudded PMID:32079658
- SHS1: overexpression, classical genetics, see Table S7 for more details PMID:16455487; null, classical genetics, restrictive temperature (20°C), shs1Δ cells formed chains or clusters at cold restrictive temperature PMID:17603111
- SKM1: overexpression, classical genetics, YEP galactose, multi-budded swollen cells with flower-like budding pattern PMID:9044278; overexpression, classical genetics, YEP galactose, swollen unbudded cells with multiple nuclei PMID:9044278
- SKN7: overexpression, classical genetics, see Table S7 for more details PMID:16455487
- SKP1: conditional, classical genetics, elevated temperature (37°C), 37% of population is multi-budded PMID:8706132; conditional, classical genetics, elevated temperature (37°C), 48% of population is large budded PMID:8706132; conditional, classical genetics, elevated temperature (37°C), arrest as unbudded and large budded cells with elongated buds PMID:8706131; 1 more
- SLA1: null, homozygous diploid, elevated temperature (37°C), appearance of round cells, cells with abnormal surface protrusions, increased range of cell sizes PMID:8335689
- SLG1: overexpression, classical genetics, see Table S7 for more details PMID:16455487
- SLT2: reduction of function, classical genetics, permissive temperature (24°C), no significant changes in overall surface structure except for very characteristic depression appare PMID:8232202
- SOK2: overexpression, classical genetics, see Table S7 for more details PMID:16455487
- SPC29: overexpression, classical genetics, see Table S7 for more details PMID:16455487
- SPT16: conditional, classical genetics, elevated temperature (36°C), arrest as unbudded cells PMID:2407608
- SPT23: overexpression, classical genetics, see Table S7 for more details PMID:16455487
- SSK1 (mitogen-activated protein kinase kinase kinase SSK1): overexpression, classical genetics, see Table S7 for more details PMID:16455487
- STE11: activation, classical genetics, significant proportion of large cells containing projections or other aberrant morphologies PMID:1628832; activation, classical genetics, galactose-containing media, multiple growth site formation in 7% of cells in filamentous growth inducing conditions; multibudded PMID:32079658; activation, classical genetics, cells are elongated and misshapen relative to the control, in a strain lacking mating-specific genes PMID:38560781; 3 more
- STE12: overexpression, classical genetics, only 20% of cells show normal buds, many cells larger than control with elongated regions or two lar PMID:2193847; null, classical genetics, cells are round with decreased length and separated from each other, rather than elongated and attac PMID:38560781; unspecified, classical genetics, some cells are elongated look like they are shmooing, some are misshapen, some hyperfilamentous, som PMID:38560781; 3 more
- STE4 (G protein subunit beta): overexpression, classical genetics, see Table S7 for more details PMID:16455487; unspecified, classical genetics, some cells in this revertant are elongated, misshapen, hyperfilamentous, or contain multiple buds, i PMID:38560781
- SUI1: conditional, classical genetics, elevated temperature (37°C), arrest with a uniform dumbbell appearance 14 hours after temperature shift PMID:8138178
- SWI4: null, classical genetics, permissive temperature (25°C), large, aberrantly shaped cells PMID:1832336; overexpression, classical genetics, Most cells have elongated appearance, some are 3X length of parent cells PMID:2065973
- SYP1: overexpression, classical genetics, ~10% of cells form abnormally long projections containing cortical patches and chitin throughout the PMID:11014808; overexpression, homozygous diploid, ~10% of cells form a protuberance; in budded cells the protuberance is found at the opposite end of  PMID:11014808; overexpression, classical genetics, elongated buds and multibudded cells PMID:18791237
- TCP1 (chaperonin-containing T-complex alpha subunit TCP1): conditional, classical genetics, elevated temperature (37°C), >70% arrest as large, budded cells compared to ~30% of wt cells PMID:7908441
- TOA1: reduction of function, classical genetics, permissive temperature (25°C) PMID:7862117
- TSR2: overexpression, classical genetics, see Table S7 for more details PMID:16455487
- TUP1: null, homozygous diploid, rough surface and adjacent cells attached to one another through a thread-like structure, in contras PMID:38648231
- UBC9: activation, classical genetics, ~ 5.1% of cells have aberrant morphology PMID:21518767
- ULP2: null, classical genetics, enlarged cells, with elongated buds, and occasional daisy chains PMID:10713161
- UPC2: overexpression, classical genetics, see Table S7 for more details PMID:16455487
- WHI4: overexpression, classical genetics, large, unbudded cells PMID:16455487
- WSC2: overexpression, classical genetics, see Table S7 for more details PMID:16455487
- XBP1: overexpression, classical genetics, see Table S7 for more details PMID:16455487
- YAP1801: overexpression, classical genetics, see Table S7 for more details; multiple buds PMID:16455487
- YBP2: conditional, classical genetics, large budded PMID:18286174
- YDL129W: overexpression, classical genetics, see Table S7 for more details PMID:16455487
- YDL186W: overexpression, classical genetics, see Table S7 for more details; multiple buds PMID:16455487
- YDR249C: overexpression, classical genetics, see Table S7 for more details PMID:16455487
- YHP1: overexpression, classical genetics, see Table S7 for more details PMID:16455487
- YPT11 (Rab family GTPase YPT11): overexpression, classical genetics, see Table S7 for more details PMID:16455487
- YRO2: overexpression, classical genetics, see Table S7 for more details PMID:16455487
- YSH1: overexpression, classical genetics, see Table S7 for more details PMID:16455487

Further genes annotated to more specific terms (2):
END3, HSP12

Phenotype: cellular morphology: abnormal
The size or shape of cells.
Child terms with annotated genes: cellular morphology: abnormal (glucitol) (2); cellular morphology: abnormal (Congo Red) (1); cellular morphology: abnormal (sirolimus) (1)
